Organism: Saccharomyces cerevisiae S288C
Source: Gene Ontology annotations
Aspect: cellular component
Evidence codes: IBA biological aspect of ancestor; IDA direct assay; IEA electronic annotation; IPI physical interaction

Genes annotated directly (5):
- TIM10 (protein transporter TIM10): part of, IPI PMID:19037098; IDA PMID:30445040; IDA PMID:9822593; IDA PMID:9889188; 1 more
- TIM12 (Tim12p): part of, IPI PMID:9889188
- TIM13 (protein translocase subunit TIM13): part of, IPI with TIM8 PMID:10051608; IDA PMID:12221072; IPI PMID:18706423; IBA; 1 more
- TIM8 (protein transporter TIM8): part of, IPI with TIM13 PMID:10051608; IDA PMID:12221072; IPI PMID:18706423
- TIM9 (protein transporter TIM9): part of, IPI PMID:19037098; IDA PMID:30445040; IDA PMID:9822593; IDA PMID:9889188; 2 more

GO term: mitochondrial intermembrane space chaperone complex
mitochondrial protein-containing complex localised in the mitochondrial inner membrane space that chaperones proteins to the TIM22 complex for insertion into the mitochondrial inner membrane.
Identifier: GO:0042719
Synonyms: small TIM complex
Parent terms: is a mitochondrial protein-containing complex; part of mitochondrial intermembrane space
